Organism: Homo sapiens
Source: miEAA, GO Annotations indirect mature

microRNAs (42):
hsa-miR-4279, hsa-miR-4483, hsa-miR-6747-3p, hsa-miR-3199, hsa-miR-1976, hsa-miR-6791-3p, hsa-miR-6745, hsa-miR-382-3p, hsa-miR-552-3p, hsa-miR-19b-3p, hsa-miR-6756-5p, hsa-miR-4324, hsa-miR-335-5p, hsa-miR-6505-5p, hsa-miR-365b-5p, hsa-miR-365a-5p, hsa-miR-8052, hsa-miR-660-3p, hsa-miR-4729, hsa-miR-6742-3p, hsa-miR-578, hsa-miR-1200, hsa-miR-544b, hsa-miR-498-5p, hsa-miR-3927-5p,
hsa-miR-374b-5p, hsa-miR-204-3p, hsa-miR-7851-3p, hsa-miR-363-5p, hsa-miR-375-3p, hsa-miR-6776-5p, hsa-miR-15a-5p, hsa-miR-6869-5p, hsa-miR-6766-5p, hsa-miR-6727-3p, hsa-miR-6765-3p, hsa-miR-1293, hsa-miR-3622a-3p, hsa-miR-4722-3p, hsa-miR-21-5p, hsa-miR-3622b-3p, hsa-miR-6829-3p

microRNA set: positive regulation of mitochondrial membrane permeability involved in apoptotic process (GO:1902110)
